# ribonucleoside diphosphate catabolic process

Organism: Mus musculus
Source: Gene Ontology annotations
Aspect: biological process
Evidence codes: IC inferred by curator; IDA direct assay; IEA electronic annotation; ISO sequence orthology; ISS sequence or structural similarity

The chemical reactions and pathways resulting in the breakdown of a ribonucleoside diphosphate, a compound consisting of a nucleobase linked to a ribose sugar esterified with diphosphate on the sugar.

Genes annotated directly (7):
- Entpd1 (ectonucleoside triphosphate diphosphohydrolase 1): involved in, IEA
- Entpd7 (ectonucleoside triphosphate diphosphohydrolase 7): acts upstream of or within, ISO PMID:11278936
- Entpd2 (ectonucleoside triphosphate diphosphohydrolase 2): involved in, IEA
- Entpd8 (ectonucleoside triphosphate diphosphohydrolase 8): involved in, IDA PMID:15122917; ISO; IEA
- Cant1 (calcium activated nucleotidase 1): acts upstream of or within, IC PMID:12167635
- Nudt5 (nudix hydrolase 5): involved in, ISS; IEA; ISO
- Entpd3 (ectonucleoside triphosphate diphosphohydrolase 3): involved in, IDA PMID:15130768; ISS; IEA; ISO

Further genes annotated to more specific terms (66):
Gapdhrt, Aldoc, Nudt9, Bpgm, Gpi1, Tpi1, Mttp, Mpi, Hkdc1, Pfkl, Gapdhrt2, Enpp1, Ampd3, Pfkm, Bcl2l13, Sirt6, Ucp2, Hk3, Tkfc, Aldob, Gapdh, Pklr, Nt5e, Pgam1, Pfkfb4,
Gpr87, Pgk2, Gck, Hk1, Adpgk, Pfkp, Eno2, Eno4, Pgk1, Eno3, Entpd4, Aldoa, Yap1, Ep300, Galt, Xpo4, Lipa, Galk1, Mfsd8, Fabp1, Hspa12a, Eno1, Rasl2-9, Fkrp, Col6a1,
Pfkfb2, Foxk1, Entpd6, Pkm, Aldoart2, Khk, Pgam2, Pfkfb1, Foxk2, Pfkfb3, Nudt18, Entpd5, Gapdhs, Gale, Hk2, Ran

Identifier: GO:0009191
Synonyms: ribonucleoside diphosphate breakdown; ribonucleoside diphosphate catabolism; ribonucleoside diphosphate degradation
Parent terms: is a nucleoside diphosphate catabolic process; is a ribonucleoside diphosphate metabolic process
Child terms with annotated genes: purine ribonucleoside diphosphate catabolic process (66); pyrimidine ribonucleoside diphosphate catabolic process (4)
